# Golgi trans cisterna

Organism: Drosophila melanogaster
Source: Gene Ontology annotations
Aspect: cellular component
Evidence codes: IBA biological aspect of ancestor; IDA direct assay; ISS sequence or structural similarity

The Golgi cisterna farthest from the endoplasmic reticulum; the final processing compartment through which proteins pass before exiting the Golgi apparatus; the compartment in which N-linked protein glycosylation is completed.

Genes annotated directly (10):
- CG14971 (uncharacterized protein): located in, IDA PMID:22251795
- CG8841 (uncharacterized protein): is active in, IBA
- GCC185 (GRIP and coiled-coil domain containing 185 kDa): located in, IDA PMID:19001129
- GCC88 (GRIP and coiled-coil domain containing 88 kDa): located in, IDA PMID:19001129
- Glg1 (Golgi complex-localized glycoprotein 1): located in, IDA PMID:12029485
- Golgin245 (Golgin-245): located in, IDA PMID:19001129
- Golgin97 (Golgin 97): located in, IDA PMID:19001129
- Gos28 (Golgi SNARE, 28 kDa): located in, ISS
- scat (scattered): located in, IDA PMID:27481842
- Syx16 (Syntaxin 16): located in, IDA PMID:21835342

Identifier: GO:0000138
Parent terms: is a Golgi cisterna
